Organism: Homo sapiens
Source: miEAA, miRPathDB GO Molecular function mature

microRNAs (1):
hsa-let-7b-5p

microRNA set: tRNA-specific ribonuclease activity
